microRNA: rno-miR-29b-5p
Species: Rattus norvegicus
Database: miRDB v6.0
Method: targets predicted by MirTarget, scored from 50 to 100; a score above 80 is most likely real

Predicted targets, score 80 to 90 (67):
Cpt1a, Sema6d, Cpped1, Runx1t1, Rps6ka2, Kntc1, Rbpms2, Slc24a2, Phf20l1, Anks4b, Pgrmc2, Znrf2, Eif5b, Alkal2, Zfp39, Mgat1, Ppp4r2, Fzd10, Rad21, Brd1, Mypn, Armc8, Pou2f2, Septin2, Onecut1,
Tgfbi, Spock3, Gnb1, G2e3, Acsl1, Ppme1, Carm1, Atp1b4, Pitx2, Map1a, Epn3, Retreg1, Synpo2l, Srp68, Retnlb, Pmp22, Srd5a2, Ttc17, Terb2, Mob1a, Rem2, Slc10a1, Tpd52, Axin2, Gpr88,
Lpgat1, Nedd4l, Lurap1l, Palm2akap2, Thrap3, Oser1, Kdm4a, Usp49, Plp1, Bdh2, Nexmif, Dtymk, Cdc50a, Plekha8, Ntf4, Kctd8, Ubqlnl

Predicted targets, score 90 to 100 (36):
Alg2 Ap1s2 Cacnb4 Cd164 Cnpy2 Col11a1 Ctdnep1 Dhx40 Ednra Gja3 Golph3l Gypc Hivep2 Ifrd2 Mif4gd Net1 Nfasc Nkapd1 Nr2c1 Nr2f6 Oxr1 Rab18 Ralbp1 Rasgrp1 Robo2
Rps29 Sorl1 Stau2 Tbc1d8 Tmem38a Twf1 Vezf1 Wdr83os Wnk1 Zfand3 Zkscan8

Transcript models since retired from RefSeq, score 80 or more (1):
- NM_001134361
